Curated Gene Ontology annotations of one organism
Evidence codes: ISS sequence or structural similarity

(2E,6E)-farnesyl diphosphate synthase activity (molecular function, GO:0004337)
- esdpD (Geranylgeranyl pyrophosphate synthase esdpD): enables, ISS

dimethylallyltranstransferase activity (molecular function, GO:0004161)
- esdpD: enables, ISS

geranylgeranyl diphosphate synthase activity (molecular function, GO:0004311)
- esdpD: enables, ISS

Organism: Penicillium shearii
